Organism: Homo sapiens
Source: Probes & Drugs

Targets (4):
- FGFR1 (fibroblast growth factor receptor 1): biochemical pActivity 6.35
- PDGFRA (platelet derived growth factor receptor alpha): biochemical pActivity 5.63
- PDGFRB (platelet derived growth factor receptor beta): biochemical pActivity 5.63
- SRC (SRC proto-oncogene, non-receptor tyrosine kinase): biochemical pActivity 7.79

Compound: PD-0173958
